Okur-Chung Neurodevelopmental Syndrome
Rattus norvegicus, Rat Genome Database disease ontology annotations

An autosomal dominant disorder characterized by delayed psychomotor development, intellectual disability with poor speech, behavioral abnormalities, cortical malformations in some patients, and variable dysmorphic facial features. (OMIM)

Identifier: DOID:9001345
Synonyms: CSNK2A1-RELATED CONDITION; CSNK2A1-RELATED NEURODEVELOPMENTAL SYNDROME; OCNDS
Parent terms: is a intellectual disability; is a syndrome; is a Neurodevelopmental Disorders; is a Psychomotor Disorders; is a speech disorder
Evidence codes: ISO sequence orthology

Genes annotated directly (1):
- Csnk2a1 (casein kinase 2 alpha 1): ISO from OMIM; ISO from ClinVar PMID:11574463
